GLUTETHIMIDE
Homo sapiens, Probes & Drugs

Targets (17):
- CYP2D6 (cytochrome P450 family 2 subfamily D member 6 (gene/pseudogene)): inducer
- GABRA1 (gamma-aminobutyric acid type A receptor subunit alpha1): positive allosteric modulator, positive modulator; drug target
- GABRA2 (gamma-aminobutyric acid type A receptor subunit alpha2): positive allosteric modulator, positive modulator; drug target
- GABRA3 (gamma-aminobutyric acid type A receptor subunit alpha3): positive allosteric modulator, positive modulator; drug target
- GABRA4 (gamma-aminobutyric acid type A receptor subunit alpha4): positive allosteric modulator, positive modulator; drug target
- GABRA5 (gamma-aminobutyric acid type A receptor subunit alpha5): positive allosteric modulator, positive modulator; drug target
- GABRA6 (gamma-aminobutyric acid type A receptor subunit alpha6): positive allosteric modulator, positive modulator; drug target
- GABRB1 (gamma-aminobutyric acid type A receptor subunit beta1): positive allosteric modulator, positive modulator; drug target
- GABRB2 (gamma-aminobutyric acid type A receptor subunit beta2): positive allosteric modulator, positive modulator; drug target
- GABRB3 (gamma-aminobutyric acid type A receptor subunit beta3): positive allosteric modulator, positive modulator; drug target
- GABRD (gamma-aminobutyric acid type A receptor subunit delta): positive allosteric modulator, positive modulator; drug target
- GABRE (gamma-aminobutyric acid type A receptor subunit epsilon): positive allosteric modulator, positive modulator; drug target
- GABRG1 (gamma-aminobutyric acid type A receptor subunit gamma1): positive allosteric modulator, positive modulator; drug target
- GABRG2 (gamma-aminobutyric acid type A receptor subunit gamma2): positive allosteric modulator, positive modulator; drug target
- GABRG3 (gamma-aminobutyric acid type A receptor subunit gamma3): positive allosteric modulator, positive modulator; drug target
- GABRP (gamma-aminobutyric acid type A receptor subunit pi): positive allosteric modulator, positive modulator; drug target
- GABRQ (gamma-aminobutyric acid type A receptor subunit theta): positive allosteric modulator, positive modulator; drug target
